microRNA set: GO0010669 epithelial structure maintenance
Species: Mus musculus
Database: miEAA, miRWalk GO mature

microRNAs (10):
mmu-miR-124-3p mmu-miR-133a-3p mmu-miR-136-5p mmu-miR-149-5p mmu-miR-1a-3p mmu-miR-24-3p mmu-miR-340-5p mmu-miR-362-5p mmu-miR-541-5p mmu-miR-758-3p
